Organism: Homo sapiens
Source: Harmonizome dataset Pathway Commons Protein-Protein Interactions
Set type: interacting protein
Association: protein-protein associations from low-throughput or high-throughput protein-protein interaction data
Measurement: association by data aggregation

Genes (1189):
RPL7, ARF4, CUL1, UCHL3, SAR1A, GATAD2A, PPM1D, AP2A1, TLN1, RANBP17, DIAPH1, ELAVL1, STARD10, POLR3E, TBC1D4, TRAPPC4, RPS16, ANXA5, RPL10A, SF3A3, SF3B4, KANK2, BCLAF1, LRP10, HGS,
BLOC1S6, HIP1R, PAK1, EIF3L, SCFD1, ZC3H18, CHD8, GTF3C1, ZFPL1, DHX9, FGD4, NIBAN2, ANXA11, VPS33B, U2SURP, XPO4, USP10, ATP6V0D1, RPS6KA4, MRE11, SMC3, NRIP1, SMAD2, SREK1, VPS41,
HNRNPK, GTF3C5, CLINT1, YY1, ELF2, NAPG, CCT5, EIF4G2, HBS1L, API5, BRD2, FANCI, ANKRD11, PIK3R4, ILF2, RPS4X, NCAPG, TFRC, VIM, TRIM21, GOLPH3, SMARCD1, HDAC2, CDK12, TARDBP,
ATP6V1E1, RRP1B, EIF2B5, MSH2, VASP, RRP12, ENAH, TUBB, AURKA, NUP107, RPL18A, PLEKHG3, ELP1, HNRNPD, TUFM, DRG1, STX4, CTNNA1, HDAC1, NELFCD, VAPB, MYO15B, SUMO1, PAXIP1, RABL3,
U2AF2, CHD3, COPA, AQR, RHEB, BCAS2, RXRB, TXLNA, ZFYVE1, BRIX1, SURF6, KIF11, TAF15, INTS3, AKAP8, CDC42, GNA11, CACYBP, WAPL, SRRM2, EXOSC4, PDCD4, UMPS, METTL13, PURA,
WNK4, GLYR1, TM9SF1, RTCB, HSPA5, FLOT1, RALA, RSF1, KPNB1, ARFIP1, THRAP3, NR2C2, NCAPH, PFKM, SUPT16H, NUDC, ACTN4, EIF3B, MATR3, RBMX, PIK3C2B, RANGAP1, POLR1E, XRN2, TCP1,
ASPSCR1, FAF1, RFX5, TBL1XR1, PHB2, HNRNPA3, BRD8, DEPDC7, PTBP3, RIMS2, MARK2, UBA5, EHD4, PARVA, MAP2K4, BZW2, CPSF2, HLA-C, FRMPD3, MAP2K3, H2BC12L, PLIN3, PLEKHF2, SUGT1, ADAM10,
XPO6, SNX12, RPS18, VAC14, PSMD13, RPL13, MELK, CCNB1, SPTAN1, EXOC3, SFI1, TNFAIP8, PRCC, DDX41, WIZ, LIN7C, RBBP7, DOCK5, NOP56, SEC31A, MYL6, TANC2, PRP4K, SLC30A9, RFX1,
NUP37, SNW1, FNBP1L, RAN, PURB, RIF1, RBBP5, WASHC2A, SCAMP1, SGK3, ZWINT, RIOK1, EIF5B, TNFAIP2, USP39, KIFC1, ACSM2B, MAPRE1, CAB39, RAB5B, CDK1, PSMD11, SRSF5, SPTBN2, YBX3,
RNF17, SMN2, POLR2A, EIF4A3, MED12L, GTF3C4, ABR, SMARCC1, DDX3X, CDC42BPB, MAP2K2, MTREX, DDX5, LIMA1, RPS11, LGMN, MAD1L1, FUBP1, SCAMP3, PDCD6IP, SYNE2, USP24, MLH1, TAF5L, RAB1A,
SNRNP70, ELMO3, RAB5C, CTNNB1, SETX, KANSL1, PWP1, NFIC, SUMO2, CHMP1A, SNRPD1, PLA2G4B, CDC27, RCOR1, DOCK8, RPS26, PLEC, RAB35, SEPTIN8, RPLP0, STAG2, CNTRL, RPS27L, ILK, PRPF3,
SMARCA5, PLK1, PUF60, SNPH, RFC5, LMNA, CFL1, COPS3, SEPTIN11, KTI12, DDX42, ESR2, ZNF512B, LRRC1, IQGAP1, MAP2K7, VPS26A, TJP1, NF1, SFPQ, RAPGEF4, SNX13, ACOT11, RFC4, XPO5,
INTS1, FHOD1, KHDRBS1, CALR, FANCD2, BAZ1B, ATR, CCT6A, USH1C, TUBB1, WDR18, STX16, SEPTIN9, MBD3, PARP4, DCTN3, SEH1L, COG3, PSMC3, SPOUT1, ARGLU1, SF3A1, HUWE1, RANBP1, GNAI2,
GSDME, RPL8, SHB, RPL17, IQGAP2, PTP4A1, DGKQ, PPP2CA, ZC3HAV1, FERMT1, PPP4R3A, PRKAB1, SRSF6, COPE, STK24, RAP1GDS1, LUC7L2, ZFP91, ARHGAP8, SRSF4, SKP1, ZSWIM9, HAUS7, TRIM28, PRKCD,
RPL7A, NRG1, IPO5, NDC80, UNC45A, EFTUD2, SCRIB, MRPS22, PPM1A, SF3B3, DYNC1LI2, ACTR2, AP3D1, DTYMK, POLR1C, LRRC47, VAPA, AIDA, GEMIN4, BTAF1, U2AF1, IK, KIF2A, ZBTB7C, PSMC2,
RING1, EDC4, SENP3, SRP19, CPT1A, UCHL5, RAP2B, ATG7, TRUB1, SHC1, SACM1L, CDK9, CNOT10, LRRC40, RPL4, SNRNP200, ARL1, RAB19, MLKL, STAMBPL1, ANAPC7, TRRAP, BET1, ERCC6L, CNPY3,
CPSF7, ETV6, ESR1, PPP2R1A, ECT2, DYNC1LI1, SUPV3L1, SEC61A1, SNAP23, EXOSC10, BUB3, CHEK1, PBRM1, ZFR, MRPS15, BCCIP, MYO1D, VAMP7, RAB5A, HNRNPF, SCARB2, SYMPK, RABAC1, PUM2, RPS6KA5,
RAE1, GAA, PSMC1, CPNE1, DOCK2, POLE3, THAP1, PCBP2, FIP1L1, DIAPH3, HTT, PFKP, EIF2B3, TLN2, XPOT, EXOC7, ARAP1, UHRF1, RBBP4, BZW1, HIC2, NUDT21, COPB1, ARL2, CHMP2A,
RAB9A, SNRPA, FYTTD1, UPF1, RAB23, VIPAS39, PTK2, GRB2, SEC23A, RPL23, CLTC, KIF20B, RUVBL1, UBE2N, USE1, TOM1, RALY, ARF5, GNAS, SNX1, RPS14, AP2B1, STAM, SRP54, HNRNPA2B1,
ATP6V1C2, LAMB1, XRCC6, SIN3A, CSK, NEBL, AGK, RBM4, ZNF326, CDC16, CPSF4, RBM10, YEATS4, CDKN2AIP, NCOR1, SNX4, MED4, GSPT1, RPS9, VMAC, MAPK8, EWSR1, MORF4L1, SMARCAD1, PLEKHH1,
DST, GTPBP1, AP3B1, WASF2, SPEN, ILKAP, BABAM1, HIRA, RAB11B, ATP6V0C, RANBP2, CDC23, SEC61B, MED1, ANXA6, LACTB, SMAD4, LMO7, EIF2S1, PARP1, GOSR2, CDC20, ACAP2, WRNIP1, SYNJ2BP,
RAVER1, DDX17, RHOA, ARID1A, RIMS1, RBM45, DOCK1, PSMC4, STX3, YLPM1, MAPKAPK3, VRK1, CLTA, MTOR, COPS5, CDK4, ANXA4, RBM39, SMARCA2, GATAD2B, RTN3, SRP72, PSEN1, ROCK2, SLC25A33,
NOLC1, EPB41L2, ABCF3, FTSJ3, DDX50, EIF2B4, DCTN1, MED17, RFC2, KIF5B, CAPZA1, RPS25, DDX1, PSMD2, NUP153, ORC2, ACTL6A, TUBG1, BAIAP2L1, PKN2, PDCD6, NUF2, ANLN, VPS25, ASAH1,
POLD1, RPL29, SNRPD3, ANAPC2, LAS1L, RAB13, VPS36, CHD4, PLEKHA5, EIF3G, MED12, HNRNPR, TMED10, SIGMAR1, CPSF3, SEC31B, PTPN23, EIF2A, NUP155, TTK, POLE, BUB1B, SRSF7, EPS15L1, PTPN1,
COPG2, SMC1A, RFC1, NONO, STX18, PHB1, HNF4A, ZNF638, SCAF8, SNX5, HSPB1, YTHDC2, EIF4A2, PKP3, PIN1, ABCF1, TAGLN2, HNRNPA1, LDLRAP1, STX17, HSPA6, GSK3B, ERGIC3, CDC5L, PPP1CA,
STX12, YWHAE, GOSR1, OSBPL10, CDIPT, EHD1, CSNK1A1, EPS8L3, RHOT2, EIF3E, DDB1, HSP90AB1, DDX46, NUP93, EIF2B2, VPS4A, DHX8, POGZ, LENG9, SEPTIN10, NIPBL, GNL3, RABL6, MKI67, RPS13,
HSPD1, VPS18, AP1G1, INTS6, SWAP70, RBM14, KIFBP, RPL24, NR2F2, USP9X, CHD1L, ATP6V1A, RPL23A, BLOC1S5, UBA52, TPR, SHOC2, KIF2C, MED16, SRSF11, ARL8A, EXOC8, CCND1, RACK1, NSF,
G3BP2, ITPK1, DDX23, PRPF6, DDX19A, SNX14, MAPK7, PPP2R1B, PCBP1, SF3B2, ARL6IP1, MAP7, HSPA1B, UBE2S, MYH7B, KIF4A, RNF32-DT, DPF2, COPG1, DCTN2, TOX4, SNX2, MAGED2, GTF3C2, DNAJA1,
ARCN1, VPS16, STAU1, TIAL1, THOC2, THOC1, TRAPPC3, TTC21B, STARD5, LRCH4, RBM15, TEC, ATP6V1G1, RAB43, NUCLEOLIN, SEPTIN2, CHD7, GRK5, PIP, CSTF3, KDM1A, IQGAP3, NRAS, STAT1, USP8,
LAMP1, SEMG2, SRSF1, CAND1, MLLT1, EPB41L3, TUBA1C, HNRNPM, CHMP5, TMOD3, GSN, BRD4, ATM, CISD2, ANXA3, MAD2L1, RACGAP1, DGKK, MYO7B, HCFC1, SDF4, UPF2, ORC3, CCT8, EIF3I,
GOLGB1, TPX2, SFT2D3, RRAS2, ECSIT, UBR3, KLC4, TJP2, EPS8L2, RALB, CLP1, STAG1, ERLIN2, DYNC1H1, TWF1, ILF3, INTS8, ERGIC1, NSMCE3, SCFD2, HSPA8, RPL31, GTF2I, CANX, AKT1S1,
DDX21, NEFH, SMC4, FLNB, TRIM24, AP1M2, KMT2D, SEC22B, TUBA3E, EIF2D, STOML2, MYH13, RPL3, HNRNPCL1, GPRC5A, GTF3C3, SMC2, RBM7, AHNAK, PARVB, RPS3, DNAJC13, DNM2, PCNT, MAGEE2,
ULK3, GBF1, COPS6, COMMD3, ANAPC1, PIK3R1, CHP1, XRCC5, TRIP12, MYOF, POLR3D, HSP90AA1, USP48, SPECC1L, SNF8, NELFB, CCDC50, SCAMP2, RAD18, SRSF2, MTA3, VAMP3, GNAI3, MYLK2, HNRNPH1,
ARHGEF2, KIF1A, RNF130, PGAM5, TSG101, MAPK1, HNRNPU, VPS37B, PRPF19, SSUH2, TRAP1, MTA2, PELP1, APBB1IP, SEC24C, GPS2, ZC3HC1, MYO1C, TUBGCP2, PPRC1, IPO7, LRRC59, MORF4L2, ATRX, RPL12,
EIF2B1, NR2F6, CPSF1, PRAF2, ATP6V1H, MACF1, EBNA1BP2, BCL7C, CARD10, ARHGEF1, TAP2, CENPV, NCOA3, PAK4, ANXA9, NACC1, PRKAG1, STX5, EXOC4, PLA2G4A, HLTF, ZWILCH, EPHA2, CPNE3, MYH9,
RPS19, NCOR2, ERCC1, ARFGEF2, MVP, ARHGEF10L, PCF11, RBM17, SNRPA1, PTCD3, SF3B1, RPL22, LGR5, RRP1, NKRF, PRPF8, IST1, TMPO, PICALM, ERLIN1, AURKB, STAT3, CGN, EEFSEC, CTTN,
SRP68, SYK, GIGYF2, STEAP3, BUB1, CNOT3, EIF3H, SEPTIN7, EXOC6, TUBA4A, RBX1, GRIPAP1, DDX39B, GNB3, DYNC1I2, PSMD12, PRKDC, RAB8A, DNMBP, BLM, TAP1, SMARCC2, NBN, CSNK2A2, DIDO1,
VPS28, CHRAC1, KNL1, CWC15, TUBGCP4, TAF9, EIF2S2, PPP5C, URGCP, AFG2A, ACTB, MYH14, KIF27, MIDEAS, PDS5B, COPB2, CCT2, SMARCE1, DDX39A, COG4, PSMD3, RPL19, MOSPD2, STXBP2, EIF4A1,
EPS8, PELO, CNN2, RAB14, JAK1, USO1, KPNA1, KPNA2, WDR5, STAB1, PABPC1, TRMT1L, MPP2, HDLBP, RSU1, ERAL1, POM121, SMAD9, SNRPE, RAB33B, CKAP5, PHGDH, HOOK1, IPCEF1, CCT4,
EHMT1, HELLS, FMR1, UNC93B1, ACTR1A, WDR33, UBL4A, UBC, PUM1, VAMP8, VPS51, DMAP1, SART1, RAB3GAP1, RHOT1, VPS35, XPO7, TAOK1, KIF21A, PPP1R9B, PSMC5, MCM2, PPP1CB, WASL, CCT3,
STK31, GULP1, COPZ1, EPPK1, HNRNPAB, SPTBN1, SEPTIN14, HTATSF1, BCAP31, SCP2, BIN1, TUBB4B, FEN1, MYH7, HSPA12A, RMND1, GTPBP4, DDX6, CSE1L, CCT7, RAB2A, OLA1, CCNT1, NSUN5, ANXA7,
TUBB3, SRRM1, GCC2, TXLNG, RNF2, ADRM1, SCYL2, DSP, MAPK14, EEF1A1, GNAI1, HNRNPH2, ATG5, MAPK8IP3, SMCHD1, DBN1, GEMIN6, CAPG, SHROOM3, RAB6A, SNUPN, RASL11A, MYBBP1A, CLASP1, TRIP13,
VPS4B, FASN, PLEKHA2, MAPK3, NFKB2, DOK6, INTS12, ANXA2, RUVBL2, KLC2, RAD50, SYNCRIP, DDX47, PSTPIP2, PDS5A, NUP50, KLC1, TAF12, RAB7A, RAB21, AFG2B, VTI1A, RPS6KB2, PTBP1, VPS33A,
EIF2S3, VPS29, BCAP29, SEC23B, SMARCB1, DUSP3, VTA1, PLRG1, GDI2, SND1, RAB10, CTNND1, LIMS1, PPFIA1, ETF1, ACIN1, EXOC2, RAB18, PRKAR2A, RINT1, GNA14, GNB1, PITPNB, ATP6V1B2, AP1B1,
RAD21, NRBP1, TP53BP2, SEL1L, BRD7, RAB17, ANXA1, PDLIM7, SATB1, CADPS2, CASK, PABPN1, UBE2M, PRPF40A, PSMC6, UBE2Q1, ATP6V1C1, UBN1, GOLIM4, OXSR1, CDK5, PPP1R7, ARHGAP35, SNAPC4, PSMD1,
VAV2, CHERP, DNM1L, HSP90B1, OSBP, MYH4, IPO9, H4C6, ZW10, GAPDH, NAT10, TUBGCP3, CNOT12, ARF1, CNOT1, EXOC1, NCAPD2, SRSF3, RABEP1, GCN1, COIL, PNN, PTBP2, NPM1, FUS,
PITPNA, RPS17, DHX15, DDX19B, SF3A2, RFC3, GOPC, GMPS, SQSTM1, POLR2E, ADNP, SNX3, RPL36, HNRNPA0, RAC1, CDC73, BID, LRWD1, CDK3, DOCK6, HNRNPC, FXR2, CHMP1B, ATP6V1D, RAP1A,
SNRPB2, STXBP3, RBM28, MSH6, INTS13, PLEK2, TNPO1, RPL36AL, EXOSC6, EXOC5, PLEKHA7, MDN1, PLS1, SNRNP40

Set: BAZ1A
bromodomain adjacent to zinc finger domain, 1A. The BAZ1A gene encodes the accessory subunit of the ATP-dependent chromatin assembly factor (ACF), a member of the ISWI ('imitation switch') family of chromatin remodeling complexes (summarized by Racki et al., 2009 [PubMed 20033039]).[supplied by OMIM, Apr 2010] (NCBI Entrez Gene Database, 11177)
Link: http://www.ncbi.nlm.nih.gov/gene/11177
